Gene List Hot Spot Project
Homo sapiens, Enrichr library Enrichr Users Contributed Lists 2020

Set type: gene lists contributed by users
Resource: https://maayanlab.cloud/Enrichr

Genes (146):
- ABL1 (ABL proto-oncogene 1, non-receptor tyrosine kinase)
- AKT1 (AKT serine/threonine kinase 1)
- ALK (ALK receptor tyrosine kinase)
- AMER1 (APC membrane recruitment protein 1)
- APC (APC regulator of Wnt signaling pathway)
- AR (androgen receptor)
- ARAF (A-Raf proto-oncogene, serine/threonine kinase)
- ARID1A (AT-rich interaction domain 1A)
- ARID1B (AT-rich interaction domain 1B)
- ARID2 (AT-rich interaction domain 2)
- ASXL1 (ASXL transcriptional regulator 1)
- ATM (ATM serine/threonine kinase)
- ATRX (ATRX chromatin remodeler)
- AXIN2 (axin 2)
- AXL (AXL receptor tyrosine kinase)
- BCOR (BCL6 corepressor)
- BCORL1 (BCL6 corepressor like 1)
- BLM (BLM RecQ like helicase)
- BRAF (B-Raf proto-oncogene, serine/threonine kinase)
- BRCA1 (BRCA1 DNA repair associated)
- BRCA2 (BRCA2 DNA repair associated)
- BRD4 (bromodomain containing 4)
- CARD11 (caspase recruitment domain family member 11)
- CBL (Cbl proto-oncogene)
- CDH1 (cadherin 1)
- CDKN2A (cyclin dependent kinase inhibitor 2A)
- CHEK2 (checkpoint kinase 2)
- CIC (capicua transcriptional repressor)
- CREBBP (CREB binding lysine acetyltransferase)
- CSF1R (colony stimulating factor 1 receptor)
- CTNNB1 (catenin beta 1)
- CUX1 (cut like homeobox 1)
- DDR2 (discoidin domain receptor tyrosine kinase 2)
- DICER1 (dicer 1, ribonuclease III)
- DIS3 (DIS3 exosome endoribonuclease and 3'-5' exoribonuclease)
- DNMT3A (DNA methyltransferase 3 alpha)
- EGFR (epidermal growth factor receptor)
- EP300 (EP300 lysine acetyltransferase)
- EPHA3 (EPH receptor A3)
- EPHA5 (EPH receptor A5)
- EPHA7 (EPH receptor A7)
- EPHB1 (EPH receptor B1)
- ERBB2 (erb-b2 receptor tyrosine kinase 2)
- ERBB3 (erb-b2 receptor tyrosine kinase 3)
- ERBB4 (erb-b2 receptor tyrosine kinase 4)
- ERCC2 (ERCC excision repair 2, TFIIH core complex helicase subunit)
- ERCC4 (ERCC excision repair 4, endonuclease catalytic subunit)
- ERCC5 (ERCC excision repair 5, endonuclease)
- ESR1 (estrogen receptor 1)
- ETV6 (ETS variant transcription factor 6)
- FANCA (FA complementation group A)
- FAT1 (FAT atypical cadherin 1)
- FBXW7 (F-box and WD repeat domain containing 7)
- FGFR1 (fibroblast growth factor receptor 1)
- FGFR2 (fibroblast growth factor receptor 2)
- FGFR3 (fibroblast growth factor receptor 3)
- FGFR4 (fibroblast growth factor receptor 4)
- FLCN (folliculin)
- FLT1 (fms related receptor tyrosine kinase 1)
- FLT3 (fms related receptor tyrosine kinase 3)
- FLT4 (fms related receptor tyrosine kinase 4)
- GLI1 (GLI family zinc finger 1)
- GLI2 (GLI family zinc finger 2)
- GLI3 (GLI family zinc finger 3)
- GNAS (GNAS complex locus)
- GRIN2A (glutamate ionotropic receptor NMDA type subunit 2A)
- HNF1A (HNF1 homeobox A)
- IDH1 (isocitrate dehydrogenase (NADP(+)) 1)
- IGF1R (insulin like growth factor 1 receptor)
- IKZF1 (IKAROS family zinc finger 1)
- JAK3 (Janus kinase 3)
- KDM5A (lysine demethylase 5A)
- KDM5C (lysine demethylase 5C)
- KDM6A (lysine demethylase 6A)
- KDR (kinase insert domain receptor)
- KIT (KIT proto-oncogene, receptor tyrosine kinase)
- KMT2A (lysine methyltransferase 2A)
- KMT2C (lysine methyltransferase 2C)
- KMT2D (lysine methyltransferase 2D)
- KRAS (KRas proto-oncogene, GTPase)
- MAP2K4 (mitogen-activated protein kinase kinase 4)
- MAP3K1 (mitogen-activated protein kinase kinase kinase 1)
- MED12 (mediator complex subunit 12)
- MET (MET proto-oncogene, receptor tyrosine kinase)
- MGA (MAX dimerization protein MGA)
- MITF (melanocyte inducing transcription factor)
- MLH1 (mutL homolog 1)
- MSH2 (mutS homolog 2)
- MSH6 (mutS homolog 6)
- MTOR (mechanistic target of rapamycin kinase)
- NBN (nibrin)
- NF1 (neurofibromin 1)
- NOTCH1 (notch receptor 1)
- NOTCH2 (notch receptor 2)
- NOTCH3 (notch receptor 3)
- NOTCH4 (notch receptor 4)
- NRAS (NRAS proto-oncogene, GTPase)
- NSD1 (nuclear receptor binding SET domain protein 1)
- NTRK1 (neurotrophic receptor tyrosine kinase 1)
- NTRK2 (neurotrophic receptor tyrosine kinase 2)
- NTRK3 (neurotrophic receptor tyrosine kinase 3)
- PALB2 (partner and localizer of BRCA2)
- PAX5 (paired box 5)
- PBRM1 (polybromo 1)
- PDGFRA (platelet derived growth factor receptor alpha)
- PDGFRB (platelet derived growth factor receptor beta)
- PIK3C2B (phosphatidylinositol-4-phosphate 3-kinase catalytic subunit type 2 beta)
- PIK3CA (phosphatidylinositol-4,5-bisphosphate 3-kinase catalytic subunit alpha)
- PIK3CG (phosphatidylinositol-4,5-bisphosphate 3-kinase catalytic subunit gamma)
- PIK3R1 (phosphoinositide-3-kinase regulatory subunit 1)
- POLE (DNA polymerase epsilon, catalytic subunit)
- PRDM1 (PR/SET domain 1)
- PRKDC (protein kinase, DNA-activated, catalytic subunit)
- PRKN (parkin RBR E3 ubiquitin protein ligase)
- PTCH1 (patched 1)
- PTEN (phosphatase and tensin homolog)
- PTPRD (protein tyrosine phosphatase receptor type D)
- PTPRS (protein tyrosine phosphatase receptor type S)
- PTPRT (protein tyrosine phosphatase receptor type T)
- RB1 (RB transcriptional corepressor 1)
- RBM10 (RNA binding motif protein 10)
- RECQL4 (RecQ like helicase 4)
- RET (ret proto-oncogene)
- RNF43 (ring finger protein 43)
- ROS1 (ROS proto-oncogene 1, receptor tyrosine kinase)
- SETD2 (SET domain containing 2, histone lysine methyltransferase)
- SF3B1 (splicing factor 3b subunit 1)
- SH2B3 (SH2B adaptor protein 3)
- SMAD2 (SMAD family member 2)
- SMAD3 (SMAD family member 3)
- SMAD4 (SMAD family member 4)
- SMARCA4 (SWI/SNF related BAF chromatin remodeling complex subunit ATPase 4)
- SMARCB1 (SWI/SNF related BAF chromatin remodeling complex subunit B1)
- SMO (smoothened, frizzled class receptor)
- SOX9 (SRY-box transcription factor 9)
- SPEN (spen family transcriptional repressor)
- STAG2 (STAG2 cohesin complex component)
- TCF3 (transcription factor 3)
- TCF7L2 (transcription factor 7 like 2)
- TERT (telomerase reverse transcriptase)
- TET2 (tet methylcytosine dioxygenase 2)
- TGFBR2 (transforming growth factor beta receptor 2)
- TP53 (tumor protein p53)
- TSC1 (TSC complex subunit 1)
- TSC2 (TSC complex subunit 2)
- WRN (WRN RecQ like helicase)
